TG(18:3(6Z,9Z,12Z)/20:2n6/20:3n6)
Homo sapiens, Harmonizome dataset HMDB Metabolites of Enzymes

Link: http://www.hmdb.ca/metabolites/HMDB53085
Set type: metabolite
Association: protein-metabolite associations by manual literature curation
Measurement: association by literature curation

Genes (34):
APOA1, APOA4, APOA5, APOB, APOC3, APOE, CD36, CEL, CES1, CETP, CPT1A, CPT1B, CPT2, DGAT1, DGAT2, LIPA, LIPC, LIPE, LIPF, LIPG, LPL, MGLL, MOGAT1, MOGAT2, MOGAT3,
MTTP, P4HB, PLB1, PNLIP, PNLIPRP1, PNLIPRP2, PNPLA3, PNPLA4, SLC27A1
